Actn4
Mus musculus, miEAA, miRTarBase mature

microRNAs (2):
- mmu-miR-9-5p
- mmu-miR-190a-5p
